GO term: trigeminal ganglion formation
Species: Gallus gallus
Database: Gene Ontology annotations
Description: The process that gives rise to the trigeminal ganglion. This process pertains to the initial formation of a structure from unspecified parts.
Identifier: GO:0061561
Parent terms: is a cranial ganglion formation; part of trigeminal ganglion morphogenesis
Aspect: biological process
Evidence codes: IMP mutant phenotype

Genes annotated directly (2):
- CDH2 (cadherin 2): involved in, IMP (occurs in ectodermal placode; occurs in trigeminal placode complex) PMID:19934013
- CTNNA2 (catenin alpha 2): involved in, IMP PMID:24882712
